# decreased protein localization to nucleoplasm during cellular response to DNA damage

Organism: Schizosaccharomyces pombe
Source: PomBase single-locus phenotype annotations

A cell phenotype observed in the vegetative growth phase of the life cycle in which the localization of a protein to the nucleoplasm is decreased during a cellular response to a DNA damage stimulus.

Genes whose perturbation gives this phenotype (3):
- nse1 (Smc5-6 complex ubiquitin-protein ligase E3 subunit Nse1): nse1-deltaRING (partial_amino_acid_deletion, Not assayed or wild type, microscopy) PMID:18667531
- set9 (histone lysine H4-K20 methyltransferase Set9): set9delta (deletion, microscopy) PMID:15550243
- rtt109 (histone lysine acetyltransferase Rtt109): rtt109delta (deletion, Other) PMID:23084836

Identifier: FYPO:0007272
Synonyms: decreased protein localisation to nucleoplasm during cellular response to DNA damage; decreased protein localization to nucleoplasm during cellular response to DNA damage during vegetative growth; reduced protein localization to nucleoplasm during cellular response to DNA damage
Parent terms: is a decreased protein localization to nucleoplasm during cellular response to hydroxyurea
